Organism: Homo sapiens
Source: ChEA3 tissue library, muscle
Content: genes co-expressed with the factor in samples of this tissue

Co-expressed genes (300):
ATG4D, PANK4, ACO2, RILP, MCRIP2, SDHA, ENDOG, PTGES2, IDH2, NDUFV1, ESRRA, ECI1, SLC25A11, CYC1, MRPL38, ANKRD9, DENND4B, EEF1A2, ATP5F1D, NDUFS2, CPTP, MDH2, TMEM201, NDUFS8, GOT1,
MFN2, PLPP7, PGP, MAF1, DVL1, MACROD1, REPIN1, CLUH, ACADS, GOT2, UBAC1, UQCRC1, OGDH, ECSIT, COQ9, TMEM143, ZNF784, FITM1, FXYD1, CHCHD10, LDHD, C6orf136, PWWP2B, FASTK, CRAT,
PTP4A3, DEXI, MIEF2, NUDT8, MTFR1L, SIRT3, RPP25L, BAG1, NDUFB10, SLC25A4, PDK2, SCN1B, COX6A2, USF2, ALKBH5, LRRC20, PERM1, ORAI1, PPP1R1A, ASB10, HSF1, GAMT, COX5A, NDUFS3, AIMP2,
ARHGEF10L, PPP1R3F, RBM38, DCAF11, SNTA1, KLHDC3, ST3GAL3, PMF1, VPS4A, UCKL1, NLRX1, GSTM4, COX10, LRRC14B, DBNDD2, IDH3B, SPSB3, ARAF, MIB2, ADSS1, UQCRFS1, MRPL34, FBXW4, ACADVL, UBL4A,
NOL3, TACO1, MAP3K10, RNF10, IMMT, ASB2, CLYBL, PPM1J, PLAAT1, DUSP26, MRPL41, SAMM50, TLE5, ALKBH7, CS, PGAM2, ALDH4A1, IPO13, SLC6A8, TLE2, HDAC11, NMNAT3, DGAT1, IMPA2, NECAB3,
RSAD1, DUSP3, CCDC28B, TADA2B, CKMT2, ZNF853, MRPS24, GYS1, C22orf39, USP2, CNKSR1, KCNJ12, ALDOA, LRRC47, MRPS18B, NEURL1, GPT, NT5M, FOXO4, MTARC2, TCAP, AKAP1, SH2B2, DYRK1B, PROB1,
KCNJ11, TOMM40L, STBD1, GTPBP6, CACNG6, ILRUN, MOB2, PRICKLE3, AURKAIP1, TMEM52, RMND5B, BCKDHA, KCNA7, USP19, ACSS2, HAGH, DNAJB5, FAM50B, ASB12, STARD10, COQ10A, DMTN, ATPAF1, TMEM38A, TRAP1,
CCDC69, LMO1, HADH, ZNF865, MVB12B, MYADML2, EIF2B5, MAPK12, C19orf47, AMIGO1, ACOT2, THAP11, ECH1, TFEB, RPL3L, SNRNP25, C3orf18, NDUFA8, COX5B, JPH2, SMTNL2, KEAP1, TMOD4, MAOB, CHCHD3,
KIF1C, VWA7, KLHL38, SYNGR2, CITED4, ZNF76, RXRA, CPT1B, TMEM11, ENO3, COX8A, SLC29A2, HRC, SEMA6C, KCTD2, DNAJA3, PGM1, RNF157, AFG3L2, DYNLL2, PEBP4, NDUFB7, DUSP29, DCXR, PREB,
ALAS1, RCSD1, TAFAZZIN, DUSP13B, FAHD2B, NDUFB11, THRA, ALDH5A1, MYOZ3, ANKRD23, ACHE, ACAD8, PTGES3L, PNMT, ARX, FAAH, ANK1, SYNPO, CBX7, LBX1, POPDC3, TBX1, PRADC1, FH, NDUFA10,
WDR62, THEM6, S100A1, STK11, TCF15, TECR, TUBA8, FBXW5, MECR, TRIM54, PREP, UBE2D4, MAP2K7, ZNF511, KAT8, SDR39U1, CTDNEP1, NTF4, UBE2QL1, DECR2, GYG1, P2RY2, PYGM, SBK1, DHPS,
SLC25A12, ZNF524, HHATL, BTBD6, SUCLG1, TCEA3, FBP2, SFXN4, HYAL1, SUOX, GPR157, CAMK2B, MRPL2, PHYH, CHRNA10, SHISA4, FHOD1, PIP4K2B, SRRD, NEURL2, OPLAH, DHRS7C, ZNF358, URGCP, COQ6

Transcription factor: ZNF672 (zinc finger protein 672)
